Phenotype: resistance to chemicals: increased (1-aminocyclopentanecarboxylic acid)
Species: Saccharomyces cerevisiae S288C
Database: Saccharomyces Genome Database phenotype annotations
Parent terms: is a resistance to chemicals: increased

Genes whose perturbation gives this phenotype (1):
- SHR3 (Shr3p): unspecified, classical genetics PMID:5541525
